Organism: Gallus gallus
Source: Gene Ontology annotations
Aspect: biological process
Evidence codes: IBA biological aspect of ancestor; IDA direct assay; IEA electronic annotation

Genes annotated directly (4):
- SARDH (sarcosine dehydrogenase): involved in, IBA
- GLDC (glycine decarboxylase): involved in, IBA
- AMT (aminomethyltransferase): involved in, IDA PMID:1526969; IBA; IEA
- GCSH: involved in, IEA; IBA

GO term: glycine decarboxylation via glycine cleavage system
The chemical reactions and pathways resulting in the breakdown of glycine by oxidative cleavage to carbon dioxide, ammonia, and a methylene group, mediated by enzymes of the glycine cleavage complex.
Identifier: GO:0019464
Parent terms: is a glycine catabolic process
